integrin alpha3-beta1 complex
Mus musculus, Gene Ontology annotations

An integrin complex that comprises one alpha3 subunit and one beta1 subunit.

Identifier: GO:0034667
Synonyms: alpha3-beta1 integrin complex; VLA-3 complex
Parent terms: is a integrin complex
Aspect: cellular component
Evidence codes: IEA electronic annotation; ISO sequence orthology

Genes annotated directly (2):
- Itga3 (integrin alpha 3): part of, ISO; IEA
- Itgb1 (integrin beta 1 (fibronectin receptor beta)): part of, ISO; IEA
